Organism: Canis lupus familiaris
Source: Gene Ontology annotations
Aspect: molecular function
Evidence codes: IEA electronic annotation

Genes annotated directly (2):
- GAL3ST4 (galactose-3-O-sulfotransferase 4): enables, IEA
- GAL3ST3 (galactose-3-O-sulfotransferase 3): enables, IEA

GO term: galactosylceramide sulfotransferase activity
Catalysis of the reaction: 3'-phosphoadenosine 5'-phosphosulfate + a galactosylceramide = adenosine 3',5'-bisphosphate + a galactosylceramidesulfate.
Identifier: GO:0001733
Synonyms: cerebroside sulfotransferase activity; galactosylceramide sulphotransferase activity
Parent terms: is a galactose 3-O-sulfotransferase activity
